Organism: Homo sapiens
Source: miEAA, miRWalk GO mature

microRNAs (38):
hsa-let-7b-5p, hsa-miR-106b-5p, hsa-miR-10a-5p, hsa-miR-124-3p, hsa-miR-125a-5p, hsa-miR-1296-5p, hsa-miR-130b-3p, hsa-miR-145-5p, hsa-miR-148a-3p, hsa-miR-149-5p, hsa-miR-155-5p, hsa-miR-16-5p, hsa-miR-17-5p, hsa-miR-183-5p, hsa-miR-192-5p, hsa-miR-193b-3p, hsa-miR-197-3p, hsa-miR-21-5p, hsa-miR-222-3p, hsa-miR-23a-3p, hsa-miR-23b-3p, hsa-miR-24-3p, hsa-miR-26a-5p, hsa-miR-26b-5p, hsa-miR-30c-5p,
hsa-miR-320a-3p, hsa-miR-324-3p, hsa-miR-335-5p, hsa-miR-342-5p, hsa-miR-34a-5p, hsa-miR-484, hsa-miR-615-3p, hsa-miR-650, hsa-miR-671-5p, hsa-miR-7-5p, hsa-miR-877-3p, hsa-miR-92a-3p, hsa-miR-93-3p

microRNA set: GO0043981 histone h4 k5 acetylation
